MP_ABNORMAL_FOOT_PAD_MORPHOLOGY
Mus musculus, MSigDB 2026.2.Mm, Mammalian Phenotype Ontology

any structural anomaly of the body of fat on the foot

Exact source: MP:0000574

Members (26):
Ctnnb1, Egfr, En1, Errfi1, Fgr, Gna11, Gnaq, Krt10, Krt2, Krt76, Krt9, Mdm2, Mdm4, Mysm1, Nf1, Plcg2, Ptch1, Rad50, Rhbdf2, Rpl27a, Rps12, Rps19, Rps20, Syk, Trp53,
Vangl1
